regulation of cell proliferation (GO:0042127)
Caenorhabditis elegans, WormEnrichr library GO Biological Process 2018

Set type: genes annotated to a Gene Ontology biological process

Genes (96):
- aptf-2 (Transcription factor aptf-2)
- atx-2 (Ataxin-2 homolog;Sm domain-containing protein)
- kin-16 (Receptor-like tyrosine-protein kinase kin-16)
- C55C3.4 (Tyrosine-protein kinase)
- src-1 (Tyrosine protein-kinase src-1)
- kin-32 (Inactive tyrosine-protein kinase kin-32)
- skr-2 (Skp1-related protein)
- chl-1 (ATP-dependent DNA helicase chl-1)
- T25B9.4 (Tyrosine-protein kinase)
- Y47G6A.5 (Tyrosine-protein kinase)
- cyb-1 (G2/mitotic-specific cyclin-B1)
- C35E7.10 (Tyrosine-protein kinase)
- snfc-5 (SWI/SNF Subunit INI1 DNA binding domain-containing protein)
- ZC581.7 (Tyrosine-protein kinase)
- kin-30 (Protein kinase domain-containing protein)
- kin-26 (Tyrosine-protein kinase)
- cyb-2.2 (Cyclin N-terminal domain-containing protein)
- tipn-1 (Protein TIPIN homolog)
- puf-6 (Pumilio domain-containing protein 6)
- kin-9 (Protein kinase domain-containing protein)
- R09D1.13 (Protein kinase domain-containing protein)
- old-2 (receptor protein-tyrosine kinase)
- kin-14 (Tyrosine-protein kinase)
- kin-23 (pseudo)
- frk-1 (Fer-related kinase 1)
- T25B9.5 (Tyrosine-protein kinase)
- F59F5.3 (Protein kinase domain-containing protein)
- fem-3 (Sex-determination protein fem-3)
- Y38H6C.20 (Protein kinase domain-containing protein)
- cya-2 (Cyclin-like domain-containing protein)
- rol-3 (Protein roller-3)
- T06C10.3 (Tyrosine-protein kinase)
- R11E3.1 (Tyrosine-protein kinase)
- Y116A8C.24 (Tyrosine-protein kinase)
- crls-1 (Cardiolipin synthase (CMP-forming))
- nst-1 (Guanine nucleotide-binding protein-like 3 homolog)
- C18H7.4 (Tyrosine-protein kinase)
- cul-1 (Cullin-1)
- mls-2 (Homeobox protein mls-2)
- kin-5 (Tyrosine-protein kinase)
- kin-6 (pseudo)
- nipi-4 (Protein nipi-4)
- ZK622.1 (Tyrosine-protein kinase)
- F09G2.1 (Protein kinase domain-containing protein)
- pvf-1 (Platelet-derived growth factor (PDGF) family profile domain-containing protein)
- uri-1 (Unconventional prefoldin RPB5 interactor)
- R05H5.4 (Tyrosine-protein kinase)
- fem-1 (Sex-determining protein fem-1)
- old-1 (Tyrosine-protein kinase receptor old-1)
- ver-3 (Tyrosine-protein kinase receptor ver-3)
- kin-21 (Tyrosine-protein kinase)
- F22B3.8 (Tyrosine-protein kinase)
- aptf-4 (Transcription factor aptf-4)
- ver-1 (Protein ver-1)
- der-2 (Derlin-2)
- W01B6.5 (Tyrosine-protein kinase)
- cyb-3 (G2/mitotic-specific cyclin-B3)
- trk-1 (Protein kinase domain-containing protein)
- W04G5.10 (receptor protein-tyrosine kinase)
- pgs-1 (CDP-diacylglycerol--glycerol-3-phosphate 3-phosphatidyltransferase)
- F09A5.2 (Putative tyrosine-protein kinase F09A5.2)
- Y52D5A.2 (Tyrosine-protein kinase)
- T12C9.7 (CYCLIN domain-containing protein;Cyclin-like domain-containing protein)
- ark-1 (Ack-related non-receptor tyrosine kinase)
- cyd-1 (G1/S-specific cyclin-D)
- Y69E1A.3 (Tyrosine-protein kinase)
- egl-15 (Myoblast growth factor receptor egl-15;receptor protein-tyrosine kinase)
- kin-15 (Receptor-like tyrosine-protein kinase kin-15;receptor protein-tyrosine kinase)
- lmn-1 (Lamin-1)
- R09D1.12 (Protein kinase domain-containing protein)
- F23C8.7 (Tyrosine-protein kinase)
- Y50D4B.6 (receptor protein-tyrosine kinase)
- aak-1 (5'-AMP-activated protein kinase catalytic subunit alpha-1)
- jun-1 (BZIP domain-containing protein;Transcription factor jun-1)
- hop-1 (Presenilin hop-1)
- csk-1 (Serine-threonine/tyrosine-protein kinase catalytic domain-containing protein;Tyrosine-protein kinase csk-1)
- T21G5.1 (Tyrosine-protein kinase)
- aptf-1 (Transcription factor aptf-1)
- abl-1 (F-actin binding domain-containing protein;Tyrosine-protein kinase;Tyrosine-protein kinase abl-1)
- K09B11.5 (Tyrosine-protein kinase)
- flor-1 (Protein kinase domain-containing protein)
- F57B9.8 (Tyrosine-protein kinase)
- cye-1 (G1/S-specific cyclin-E)
- cya-1 (G2/mitotic-specific cyclin-A1)
- kin-24 (Tyrosine-protein kinase)
- cyb-2.1 (G2/mitotic-specific cyclin-B)
- lin-23 (F-box domain-containing protein;F-box/WD repeat-containing protein lin-23)
- Y43C5B.2 (Tyrosine-protein kinase)
- C25A8.5 (Tyrosine-protein kinase)
- ver-4 (Tyrosine-protein kinase receptor ver-4)
- src-2 (Tyrosine protein-kinase src-2)
- W05G11.2 (pseudo)
- F26E4.5 (Tyrosine-protein kinase)
- aptf-3 (Transcription factor AP-2 C-terminal domain-containing protein)
- epi-1 (Laminin-like protein epi-1)
- F59A3.8 (Tyrosine-protein kinase)
